regulation of innate immune response (GO:0045088)
Caenorhabditis elegans, WormEnrichr library GO Biological Process AutoRIF Predicted zscore

Set type: genes predicted for the term from their co-expression with genes already linked to it

Genes (200):
aat-5, abts-3, aex-3, akap-1, arcp-1, atln-2, bug-1, C24A8.6, C26D10.6, cab-1, cal-4, camt-1, cdk-14, cdka-1, ceh-14, cfi-1, ckk-1, ckr-2, clip-1, cmk-1, cpna-5, daf-4, daf-5, dgk-1, dgk-3,
dgk-5, DH11.5, dkf-2, dlk-1, dmsr-1, dmsr-8, dop-1, dop-2, dop-5, dyn-1, eat-4, egl-10, egl-19, egl-2, egl-8, exc-7, exp-2, F10E7.9, F20D6.8, F21D12.3, F28C1.3, F28E10.1, F32B5.6, F32B5.7, F46G10.2,
F53C3.5, fbxa-24, flp-15, fmil-1, frm-3, gap-1, gar-2, gbb-1, gbb-2, gfrl-1, glb-17, glb-24, glb-25, gpa-3, gpa-7, gpcp-1, H01G02.3, H10E21.5, hda-4, hif-1, hlh-30, ida-1, igeg-1, ilcr-1, jac-1,
jip-1, jnk-1, jph-1, jun-1, K02A6.3, K05F1.6, K09E9.4, kcc-2, kcnl-1, kin-1, kin-2, kin-29, klp-4, lec-3, let-756, lev-10, lgc-39, lim-9, lin-14, lin-2, lin-59, lite-1, marc-5, mdl-1, mef-2,
mfsd-6, mgl-2, mpz-1, nca-2, ncr-1, ncs-2, ncx-4, nep-11, nep-21, nep-26, nfki-1, nhr-1, nhr-3, nhr-45, nhr-6, nhr-88, nlg-1, nlp-13, nlp-14, nlp-8, nrsn-1, nrx-1, nssp-70, olrn-1, par-1,
pde-1, pde-3, pde-4, pde-6, pdfr-1, pitp-1, plc-1, prhg-1, ptl-1, ptp-1, ptp-3, qui-1, R02F11.2, R05G6.10, R06C1.6, rbf-1, rgs-6, rimb-1, rpy-1, saeg-1, sbt-1, seb-3, sem-4, shl-1, sipa-1,
slo-1, slo-2, sma-9, syd-1, T07F12.4, T12A7.2, T13H5.1, tax-6, tba-5, tent-5, tmc-1, toe-4, tom-1, tpa-1, trk-1, trp-2, tub-2, twk-17, twk-2, unc-10, unc-103, unc-13, unc-14, unc-16, unc-18,
unc-2, unc-36, unc-43, unc-49, unc-51, unc-53, unc-58, unc-64, unc-7, unc-73, unc-77, unc-79, unc-80, unc-9, vhp-1, VM106R.1, xbx-5, Y43F8C.3, Y54G2A.26, ZC581.9, zfh-2, zfp-1, ZK131.11, ZK470.2, zoo-1
